GABA(A) receptor gamma-2 (GABRG2)
Therapeutic Target Database, successful target

Gene: GABRG2
Synonyms: Gamma-aminobutyric acid receptor subunit gamma-2; GABA(A) receptor subunit gamma-2
Class: Neurotransmitter receptor
Function: Plays an important role in the formation of functional inhibitory GABAergic synapses in addition to mediating synaptic inhibition as a GABA-gated ion channel. The gamma2 subunit is necessary but not sufficient for a rapid formation of active synaptic contacts and the synaptogenic effect of this subunit is influenced by the type of alpha and beta subunits present in the receptor pentamer. The alpha1/beta2/gamma2 receptor and the alpha1/beta3/gamma2 receptor exhibit synaptogenic activity. The alpha2/beta2/gamma2 receptor exhibits synatogenic activity whereas the alpha2/beta3/gamma2 receptor shows very little or no synaptogenic activity. Functions also as histamine receptor and mediates cellular responses to histamine. Ligand-gated chloride channel which is a component of the heteropentameric receptor for GABA, the major inhibitory neurotransmitter in the brain.

Drugs by highest clinical status
approved: Allopregnanolone (inhibitor)
Approved: THIOCOLCHICOSIDE (inhibitor)
Phase 3: ZK-93423 (inhibitor)
Phase 2: GSK683699 (inhibitor)
Discontinued in Phase 3: ELTANOLONE (inhibitor)
Discontinued in Phase 1: U-78875 (inhibitor)
Terminated: CGS-17867A (inhibitor); CGS-9896 (inhibitor)
Investigative: 9H-beta-Carboline-3-carboxylic acid propyl ester (inhibitor); 3-Methyl-1-phenyl-1H-chromeno[4,3-c]pyrazol-4-one (inhibitor); 5-(4-piperidyl)-4-propylisothiazol-3-ol (inhibitor); 4-(biphenyl-3-yl)-5-(piperidin-4-yl)isoxazol-3-ol (inhibitor); N-(p-methylbenzyl)-5-nitroindol-3-ylglyoxylamide (inhibitor); N-benzyl-2-(5-nitro-1H-indol-3-yl)-2-oxoacetamide (inhibitor); 1,3-Diphenyl-1H-chromeno[4,3-c]pyrazol-4-one (inhibitor); 3-Methyl-2-phenyl-2H-chromeno[4,3-c]pyrazol-4-one (inhibitor); 4-benzyl-5-(4-piperidyl)isothiazol-3-ol (inhibitor); 2-(1H-Indol-3-yl)-2-oxo-N-phenethyl-acetamide (inhibitor); N-butyl-2-(1H-indol-3-yl)-2-oxoacetamide (inhibitor); 6-Nitro-2-(3-nitro-phenyl)-chromen-4-one (inhibitor); 4-Methyl-5-(4-piperidyl)isothiazol-3-ol (inhibitor); CGS-9895 (inhibitor); 5-(piperidin-4-yl)isothiazol-3-ol (inhibitor); (beta-CCE)9H-beta-Carboline-3-carboxylic acid (inhibitor); 6-Nitro-2-(4-nitro-phenyl)-chromen-4-one (inhibitor); 6-Methyl-2-oxa-spiro[4.4]nonan-1-one (inhibitor); 3,3-Diethyl-dihydro-furan-2-one (inhibitor); 3-Ethyl-3-methyl-dihydro-furan-2-one (inhibitor); 3,3-Diisopropyl-dihydro-furan-2-one (inhibitor); Ridine-5-carboxylic acid ethyl ester (inhibitor); 4-(4-chlorophenyl)-1-pyrid-2-yl-pyrazole (inhibitor); 3-carboxy-6-ethyl-4-quinolone (inhibitor); 3-Isopropyl-3-methyl-dihydro-furan-2-one (inhibitor); (9-Benzyl-9H-purin-6-yl)-cyclopropyl-amine (inhibitor); 3-ethoxycarbonyl-6-ethyl-2-methyl-4-quinolone (inhibitor); N-Indan-1-yl-2-(1H-indol-3-yl)-2-oxo-acetamide (inhibitor); 6-ethyl-3-propoxycarbonyl-4-quinolone (inhibitor); N-butyl-2-(5-nitro-1H-indol-3-yl)-2-oxoacetamide (inhibitor); 1-Methyl-5-oxa-spiro[2.4]heptan-4-one (inhibitor); 3-Methyl-9H-beta-carboline (inhibitor); 3-ethoxycarbonyl-6-propyl-4-quinolone (inhibitor); 6-ethyl-3-pentoxycarbonyl-4-quinolone (inhibitor); 5-(piperidin-4-yl)isoxazol-3-ol (inhibitor); 6-ethyl-3-(3-pentoxycarbonyl)-4-quinolone (inhibitor); 3-butoxycarbonyl-4-quinolone (inhibitor); 1-(4-chlorophenyl)-4-phenyl-1H-imidazole (inhibitor); 6-ethyl-3-i-propoxycarbonyl-4-quinolone (inhibitor); 3-Ethyl-3-isopropyl-dihydro-furan-2-one (inhibitor); CGS-13767 (inhibitor); 6-ethyl-3-(2-methylbutoxycarbonyl)-4-quinolone (inhibitor); N-Benzyl-2-(1H-indol-3-yl)-2-oxo-acetamide (inhibitor); 3-ethoxycarbonyl-4-quinolone (inhibitor); 2-Thiophen-2-yl-3H-imidazo[4,5-c]quinoline (inhibitor); 3-cyclopentoxycarbonyl-6-ethyl-4-quinolone (inhibitor); 2-(9-Benzyl-9H-purin-6-ylamino)-ethanol (inhibitor); 6-benzyl-3-propylaminocarbonyl-4-quinolone (inhibitor); 2-Isoxazol-5-yl-3H-imidazo[4,5-c]quinoline (inhibitor); 6-bromo-3-ethoxycarbonyl-2-methyl-4-quinolone (inhibitor); GNF-PF-4421 (inhibitor); 4-Benzyl-5-piperidin-4-yl-isoxazol-3-ol (inhibitor); 3-Isothiocyanato-9H-beta-carboline (inhibitor); 4-(2-aminoethyl)-1,2,5-oxadiazol-3-ol (inhibitor); 3-butoxycarbonyl-6-ethyl-4-quinolone (inhibitor); 3-amino-3-demethoxythiocolchicine (inhibitor); 6,9-Dimethyl-2-oxa-spiro[4.4]nonan-1-one (inhibitor); 4-Naphthalen-1-yl-5-piperidin-4-yl-isoxazol-3-ol (inhibitor); BETA-CCM (inhibitor); 3-tert-Butyl-3-ethyl-dihydro-furan-2-one (inhibitor)
Investigative: 1,1-Dimethyl-5-oxa-spiro[2.4]heptan-4-one (inhibitor); U-89267 (inhibitor); RO-145974 (inhibitor); 6-ethyl-3-(2-ethylbutoxycarbonyl)-4-quinolone (inhibitor); 6-ethyl-3-propylaminocarbonyl-4-quinolone (inhibitor); 2-(4-chlorophenyl)-5-phenyl-4-isoxazolin-3-one (inhibitor); RO-145975 (inhibitor); 4-Naphthalen-2-yl-5-piperidin-4-yl-isoxazol-3-ol (inhibitor); 6-benzyl-3-propoxycarbonyl-4-quinolone (inhibitor); RO-147437 (inhibitor); 6,6-Dimethyl-2-oxa-spiro[4.4]nonan-1-one (inhibitor); RO-194603 (inhibitor); GNF-PF-3645 (inhibitor); 3-butylaminocarbonyl-6-ethyl-4-quinolone (inhibitor); 2-Oxa-spiro[4.4]nonan-1-one (inhibitor); 4-Phenyl-5-piperidin-4-yl-isoxazol-3-ol (inhibitor); 6-bromo-3-ethoxycarbonyl-4-quinolone (inhibitor); 6-ethyl-3-(3-methylbutoxycarbonyl)-4-quinolone (inhibitor); 6-benzyl-3-ethoxycarbonyl-4-quinolone (inhibitor); RY-066 (inhibitor); 3-Ethoxy-9H-beta-carboline (inhibitor); 9H-beta-Carboline-3-carboxylic acid ethyl ester (inhibitor); Beta-Carboline-3-carboxylic acid t-butyl ester (inhibitor); 3-demethoxy-3-D-lyxopyranosylaminothiocolchicine (inhibitor); 3-Butoxy-9H-beta-carboline (inhibitor); 3-demethoxy-3-D-xylopyranosylaminothiocolchicine (inhibitor); 3-Propoxy-9H-beta-carboline (inhibitor); 3-(3-Methyl-butoxy)-9H-beta-carboline (inhibitor); 3-demethoxy-3-L-fucopyranosylaminothiocolchicine (inhibitor); 3-demethoxy-3D-glucopyranosylaminothiocolchicine (inhibitor); 3-Isobutoxy-9H-beta-carboline (inhibitor); Sec-butyl 9H-pyrido[3,4-b]indole-3-carboxylate (inhibitor); Ethyl 6-iodo-9H-pyrido[3,4-b]indole-3-carboxylate (inhibitor); Ro-4938581 (inhibitor); 3-demethoxy-3-D-mannopyranosylaminothiocolchicine (inhibitor); L-655708 (inhibitor); 3-(hexa-1,3-dienyloxy)-9H-pyrido[3,4-b]indole (inhibitor); 3-(benzyloxy)-9H-pyrido[3,4-b]indole (inhibitor); CI-218872 (inhibitor); 5-[(1R)-1-ammonioethyl]isoxazol-3-olate (inhibitor); (2E,4S)-4-ammoniopent-2-enoate (inhibitor); (4R)-4-ammoniopentanoate (inhibitor); (4S)-4-ammoniopentanoate (inhibitor); 5-[(1S)-1-ammonioethyl]isoxazol-3-olate (inhibitor); Ro-15-3505 (inhibitor); [3H]Ro154513 (inhibitor); [3H]CGS8216 (inhibitor); AMENTOFLAVONE (inhibitor); TBPS (blocker (channel blocker))
